GO term: quaternary ammonium group transmembrane transporter activity
Species: Canis lupus familiaris
Database: Gene Ontology annotations
Description: Enables the transfer of quaternary ammonium groups from one side of a membrane to the other. Quaternary ammonium groups are any compound that can be regarded as derived from ammonium hydroxide or an ammonium salt by replacement of all four hydrogen atoms of the NH4+ ion by organic groups.
Identifier: GO:0015651
Synonyms: quaternary amine transmembrane transporter activity; quaternary ammonium compound transporter activity
Parent terms: is a transmembrane transporter activity
Child terms with annotated genes: amino-acid betaine transmembrane transporter activity (2); carnitine transmembrane transporter activity (3); O-acyl-L-carnitine transmembrane transporter activity (1); thiamine pyrophosphate transmembrane transporter activity (2)
Aspect: molecular function
Evidence codes: IEA electronic annotation

Genes annotated directly: enables, IEA (4):
SLC22A3, SLC22A2, SLC22A1, SLC22A5

Further genes annotated to more specific terms (7):
- SLC16A9 (solute carrier family 16 member 9)
- SLC22A15 (solute carrier family 22 member 15)
- SLC25A20 (solute carrier family 25 member 20)
- SLC6A14 (solute carrier family 6 member 14)
- SLC25A19 (solute carrier family 25 member 19)
- SLC6A12 (solute carrier family 6 member 12)
- SLC44A4 (solute carrier family 44 member 4)
